Organism: Homo sapiens
Source: Enrichr library Rummagene signatures
Set type: gene sets mined from supplementary tables of open-access papers
Resource: https://rummagene.com/

Labelled down (40):
- PSEN2 (presenilin 2)
- TMEM14B (transmembrane protein 14B)
- NDUFA5 (NADH:ubiquinone oxidoreductase subunit A5)
- TMEM14C (transmembrane protein 14C)
- MRPS24 (mitochondrial ribosomal protein S24)
- MRPL34 (mitochondrial ribosomal protein L34)
- TMEM14EP (transmembrane protein 14E, pseudogene)
- NDUFS3 (NADH:ubiquinone oxidoreductase core subunit S3)
- NDUFB10 (NADH:ubiquinone oxidoreductase subunit B10)
- ATP5MF (ATP synthase membrane subunit f)
- TMEM11 (transmembrane protein 11)
- TMEM177 (transmembrane protein 177)
- ECSIT (ECSIT signaling integrator)
- ALDH18A1 (aldehyde dehydrogenase 18 family member A1)
- RCC1L (RCC1 like)
- MRPL33 (mitochondrial ribosomal protein L33)
- CYC1 (cytochrome c1)
- PISD (phosphatidylserine decarboxylase)
- MT-CO1 (mitochondrially encoded cytochrome c oxidase I)
- ATP5MC3 (ATP synthase membrane subunit c locus 3)
- MRPL4 (mitochondrial ribosomal protein L4)
- TMEM14DP (transmembrane protein 14D, pseudogene)
- MT-CO2 (mitochondrially encoded cytochrome c oxidase II)
- MRPS12 (mitochondrial ribosomal protein S12)
- COX16 (cytochrome c oxidase assembly factor COX16)
- TIMM21 (translocase of inner mitochondrial membrane 21)
- ATP5MC1 (ATP synthase membrane subunit c locus 1)
- CNP (2',3'-cyclic nucleotide 3' phosphodiesterase)
- SNCA (synuclein alpha)
- MRPS7 (mitochondrial ribosomal protein S7)
- MT-ND6 (mitochondrially encoded NADH dehydrogenase 6)
- MRPL51 (mitochondrial ribosomal protein L51)
- UQCR10 (ubiquinol-cytochrome c reductase, complex III subunit X)
- PTPMT1 (protein tyrosine phosphatase mitochondrial 1)
- MRPL9 (mitochondrial ribosomal protein L9)
- ATPAF2 (ATP synthase mitochondrial F1 complex assembly factor 2)
- FDXR (ferredoxin reductase)
- SLC25A1 (solute carrier family 25 member 1)
- MT-CO3 (mitochondrially encoded cytochrome c oxidase III)
- ATP5F1A (ATP synthase F1 subunit alpha)

Gene list: PMC10103842-DataSheet4.xlsx-ONC201 GO DOWN-Mito Inner membraneProteins
Study: PMC10103842
